PD129847
Homo sapiens, Probes & Drugs

Targets (9):
- HTR3A (5-hydroxytryptamine receptor 3A): biochemical pActivity 6.36
- HTR3B (5-hydroxytryptamine receptor 3B): biochemical pActivity 6.36
- HTR3C (5-hydroxytryptamine receptor 3C): biochemical pActivity 6.36
- HTR3D (5-hydroxytryptamine receptor 3D): biochemical pActivity 6.36
- HTR3E (5-hydroxytryptamine receptor 3E): biochemical pActivity 6.36
- PLAU (plasminogen activator, urokinase): biochemical pActivity 4.81
- SLC22A1 (solute carrier family 22 member 1): cellular pActivity 5.0
- SLC22A2 (solute carrier family 22 member 2): cellular pActivity 5.03
- SLC22A3 (solute carrier family 22 member 3): cellular pActivity 5.34
